Organism: Gallus gallus
Source: Gene Ontology annotations
Aspect: biological process
Evidence codes: IBA biological aspect of ancestor

Genes annotated directly (2):
- ACTR3 (ARP3 actin related protein 3 homolog): involved in, IBA
- ARPC2 (actin related protein 2/3 complex subunit 2): involved in, IBA

GO term: actin cortical patch organization
A process that is carried out at the cellular level and results in the assembly, arrangement of constituent parts, or disassembly of an actin cortical patch, a discrete actin-containing structure found at the plasma membrane in cells, at sites of endocytosis.
Identifier: GO:0044396
Synonyms: actin cortical patch organisation
Parent terms: is a cellular component organization; part of cortical actin cytoskeleton organization
